Compound: Diphenylcyclopropenone
Species: Homo sapiens
Database: DSigDB
Evidence: PubChem bioassay activity

Targets (13):
- HSP90AA1 (heat shock protein 90 alpha family class A member 1)
- NR3C1 (nuclear receptor subfamily 3 group C member 1): Potency 23.9145 uM
- TDP1 (tyrosyl-DNA phosphodiesterase 1): Potency 4.7318 uM; Potency 5.3091 uM
- HSPB1 (heat shock protein family B (small) member 1)
- AR (androgen receptor): Potency 21.1317 uM
- ESR1 (estrogen receptor 1): Potency 26.8325 uM; Ratio Potency (uM) 26.8325 uM
- CYP19A1 (cytochrome P450 family 19 subfamily A member 1): Potency 29.8493 uM
- MDM2 (MDM2 proto-oncogene)
- HTT (huntingtin): Potency 14.1254 uM
- MDM4 (MDM4 regulator of p53)
- PPARG (peroxisome proliferator activated receptor gamma): Ratio Potency (uM) 5.35378 uM
- GMNN (geminin DNA replication inhibitor): Potency 5.9569 uM
- VDR (vitamin D receptor): Potency 44.6684 uM
